Organism: Caenorhabditis elegans
Source: WormEnrichr library Coexpression Predicted GO Cellular Component 2018
Set type: genes predicted for the term from their co-expression with genes already linked to it

Genes (126):
men-1, elpc-2, mpc-1, fars-1, pdxk-1, tufm-1, mrps-35, F54D5.7, fars-2, cpr-5, vars-1, coq-5, fbf-2, mrps-31, prmt-5, F55F8.3, abcf-3, atn-1, mrpl-19, rpsa-1, pgm-1, haf-6, phb-2, Y62E10A.6, cox-15,
qars-1, gars-1, fln-1, cra-1, mrpl-22, nduf-9, rpoa-2, mrpl-11, let-716, cyn-1, csq-1, iars-2, ogdh-1, C34C12.8, C05C10.3, haf-9, mrpl-45, vha-6, cps-6, lias-1, Y48G10A.1, nuo-4, atad-3, F46B6.6, letm-1,
mrps-18B, pdhb-1, ivd-1, mrpl-47, trpp-8, F44E7.4, mrps-14, mars-1, sod-2, taco-1, gldc-1, kat-1, hsp-60, dyci-1, aco-2, oxa-1, mrps-15, mppa-1, Y45F10D.7, tufm-2, mrpl-46, R119.3, tba-4, ech-5, tpi-1,
hpo-29, gmps-1, mppb-1, mrps-9, dap-3, zim-3, nuo-5, got-2.2, mtss-1, coq-8, mtrf-1L, gcn-1, cct-6, sart-3, nsun-2, rhr-1, eif-3.H, copg-1, rplp-0, bckd-1B, gcst-1, pcp-3, ucr-1, pas-7, cox-10,
pgm-2, timm-23, pph-5, Y54E10A.11, erfa-1, K05C4.5, dhod-1, ppgn-1, rpl-19, spg-7, ddl-3, prde-1, lars-2, amt-4, gfm-1, rps-11, hsp-6, K04C2.2, tin-44, pgk-1, Y53C12B.1, mrpl-2, Y37E3.17, haf-4, cri-3,
etfa-1

Set: mitochondrial matrix (GO:0005759)
